Organism: Homo sapiens
Source: Rat Genome Database disease ontology annotations
Evidence codes: EXP inferred from experiment; IAGP association of genotype and phenotype

Genes annotated directly (2):
- CSF2 (colony stimulating factor 2): EXP from CTD PMID:38348709
- MPL (MPL proto-oncogene, thrombopoietin receptor): IAGP from ClinVar PMID:14764528

Further genes annotated to more specific terms (162):
TSR2, SETD5, NOP10, HEATR3, HBB, SRP19, RPL4, RPS27, LOC107303338, HLA-DRB1, FANCD2, IL10, CD86, UBE2T, PARN, HIRA, MT-CO1, HAMP, TFRC, DIPK1A, RPL5, ABCB7, F10, ZNF276, SRP72,
CD40LG, ERCC6L2, RPS28, GSTT1, RTEL1-TNFRSF6B, TNF, XRCC2, RPS10, ANAPC2, TNNI3, IKZF1, FANCC, RASA3, GATA1, MX1, SLX4, RTTN, GH1, MT-ATP6, GDF15, PKD1, POLA1, LARS2, FLVCR1, EFL1,
WDR81, YARS2, SLC30A7, SERPINI2, THPO, PCNT, KIT, NAF1, GLRX5, FAS, SPATA2L, RPL35A, ALAS2, POT1, HSCB, ARSA, GSTM1, CALR, USP1, RPS20, VRK2, CAD, DUT, RPL19, ZNF699,
ZCCHC8, RPL18, RPS26, RPS7, ZNF469, SRP54, FANCL, GFI1B, DCLRE1B, RTEL1, FLT3LG, RPS15A, DDX41, FANCE, NBN, PHLDB1, SLC11A2, FANCI, FANCF, TERT, PUS1, SLC19A2, SLC25A38, RPL11, EPHX1,
RPS29, RAD51, BRCA2, RPL15, HLA-DQB1, MYSM1, TINF2, RPL31, RPS17, FAAP100, FANCM, RPA1, MAD2L2, IFNG, POLG, RPS19, POLGARF, SCN2A, RPS24, SBDS, GATA2, RPL27, DKC1, ERCC4, SOD2,
FANCB, CSF3, ZNF780B, CREBBP, FANCA, DYRK1B, HSPA9, UMPS, RAD51C, LOC112486223, SYP, RPL26, PEX5, GCK, RPL35, RFWD3, DNAJC21, AOPEP, RPSA, FANCD2OS, PALB2, BRCA1, RPL9, HLA-DQA1, ADA2,
TP53, FANCG, EPO, BRIP1, ALAD, TRNT1, MDM4, TGFB1, PRF1, WAC, TERC, KLF1

Disease: Bone Marrow Failure Disorders
Identifier: DOID:9007222
Synonyms: bone marrow failure; bone marrow failure disorder; bone marrow failure syndrome; bone marrow failure syndromes
Parent terms: is a bone marrow disease
Child terms with annotated genes: aplastic anemia (138); Congenital Bone Marrow Failure Syndromes (14); ZIEGLER-HUANG SYNDROME (1); Pulmonary Fibrosis and/or Bone Marrow Failure Syndrome, Telomere-Related (14)
